# CCHS WITH HIRSCHSPRUNG DISEASE

Organism: Homo sapiens
Source: DisGeNET, curated associations
Class: Disease or Syndrome; Congenital Abnormality

Associated genes (5):
- PHOX2B (paired like homeobox 2B): score 0.64; CTD, ORPHANET; 2 papers
- RET (ret proto-oncogene): score 0.51; CTD, ORPHANET; 3 papers
- ASCL1 (achaete-scute family bHLH transcription factor 1): score 0.50; CTD, ORPHANET; 0 papers
- EDN3 (endothelin 3): score 0.30; CTD; 1 papers
- GDNF (glial cell derived neurotrophic factor): score 0.30; CTD; 1 papers

UMLS: C1859049
